MAFK_MEL cell line_mm9_2
Mus musculus (genes given as human orthologs), Harmonizome dataset ENCODE Transcription Factor Binding Site Profiles

Set type: transcription factor binding site profile
Association: gene-transcription factor binding site profile associations by binding of transcription factor near transcription start site of gene in cell line
Measurement: transcription factor DNA-binding by ChIP-seq

Genes (538):
ABCB6, ABCC5, ABHD5, ABI1, ABI3, ABT1, ACAT2, ACOT2, ACSM1, ACTRT3, ADAM10, ADAMTS3, ADAMTS8, ADCY10, ADNP2, ADRM1, AFF1, AFF4, AGBL5, AGFG1, AGRP, AHR, AK8, AKAP14, ALDH9A1,
ALOXE3, ANG, ANKK1, ANKRD28, ANKRD36, ANKRD40, ANKRD55, AOX1, APPL2, APRT, ARHGDIB, ARHGEF12, ARID1B, ARL14, ARRB2, ARSG, ARSJ, ATP23, ATP6AP1, ATP6V0C, ATP6V0E1, ATPAF1, ATRAID, ATRNL1, B3GNT1,
B4GALT1, BAG1, BBLN, BICDL1, BLMH, BLOC1S2, BRMS1L, BTBD19, BTC, BTN1A1, BTNL10P, C11orf91, C1orf52, C1QTNF1, C1R, C6orf141, C6orf47, C9orf72, CACNB3, CAD, CALM2, CASP12, CASP4, CBL, CCDC107,
CCDC97, CCDC9B, CCR3, CD226, CD276, CD68, CD69, CDC42EP3, CDC42SE2, CDH10, CDH7, CDKN2C, CEBPB, CEP120, CEP55, CEP76, CFAP20, CFAP210, CHMP5, CHMP7, CLCN7, CLDN11, CLIC5, CLK1, CLK3,
CLTC, CNGA4, CNIH2, CNOT2, COG5, COQ5, CORO1C, CPB1, CPT2, CPXM1, CRISP1, CRYL1, CTDSP1, CTNNA3, CTSB, CUEDC1, CUTA, CXCL5, DBF4, DENND1C, DEPDC5, DGAT2L6, DHX29, DHX35, DHX57,
DKKL1, DLEU2, DMWD, DNAH6, DNAJC28, DOK1, DOK3, DOK4, DPF3, DUS4L, DYNLL1, E4F1, ECT2, EEF2K, EEIG2, EI24, ELF1, EMC9, EML4, EPC1, EPDR1, ERBIN, ERGIC1, ERV3-1, ESD,
EVA1B, EZR, FADS3, FAM107B, FANCE, FBXL17, FBXO31, FGF11, FLOT1, FMC1, FRY, FTH1, FTL, FUZ, GABBR1, GAL3ST2, GALNT4, GALNTL5, GAS2L3, GBGT1, GBP1, GBP3, GCLM, GDF5, GIN1,
GLO1, GLTPD2, GMNC, GNB1L, GNGT2, GOLGA5, GPAT3, GPATCH11, GPHN, GPR174, GRB10, GRM4, GSR, GSTM4, GSTP1, GTF3C3, H3C6, H4C8, HACD4, HAUS3, HBG2, HEATR5B, HES7, HEXIM2, HID1,
HIPK3, HLA-E, HLA-G, HNRNPA1L2, HSH2D, HYAL2, IER3, IFNE, IGF1, IL20RB, ILF2, ILRUN, INTS8, IRGQ, JAK1, KCNRG, KCTD5, KDM2B, KDM6A, KIAA0319, KIF27, KLHL38, KNL1, KRT10, KRT26,
KRTAP10-7, KSR1, LAMC1, LAMP2, LANCL1, LASP1, LGR5, LOXL3, LPAR6, LPIN2, LRRC52, LRRFIP2, LSP1, LST1, LTA4H, LY96, LYG1, MAFG, MAP4, MBOAT7, MCU, MED25, MEMO1, METRNL, METTL26,
METTL3, MGAT4C, MIR103A2, MIR106B, MIR148A, MIR25, MIR30A, MIR744, MIR760, MIR93, MKI67, MLEC, MLST8, MMADHC, MMP13, MMP27, MMP9, MOCOS, MORN2, MPZL2, MRC1, MRNIP, MRPL24, MRPS6, MSH6,
MSTN, MT3, MTA3, MTPAP, MTR, MTREX, MYCBPAP, MYL12A, MYL12B, MYNN, NACA, NAV1, NCK1, NCKAP1, NCOR1, NDFIP2, NDUFB10, NDUFS7, NEBL, NEURL1B, NF2, NFAT5, NOL11, NOL4L, NOTCH3,
NPHP1, NRXN2, NSMAF, NT5C1A, NTN3, NUDT12, NUP210L, NUPR1, OMA1, OR10G7, OR4D1, OR51B6, OR51G2, OR5J2, P2RY12, PAFAH1B3, PALM, PARK7, PARL, PARP1, PATJ, PAX9, PDK1, PDK3, PF4,
PFDN5, PGP, PGRMC2, PHLPP2, PHOSPHO2, PI16, PIGQ, PIGS, PIGZ, PIM1, PITHD1, PKD1, PKD2L2, PLA2G6, PLD2, PLEKHG2, PLEKHH3, PLEKHO1, PLG, PLIN3, PLPP1, PLS1, PLXDC1, PNPLA8, POC1B,
POLG, POLN, POLR1A, POLR1C, POLR3E, PPIP5K2, PPM1K, PPP1R10, PPP4R1, PPP6R3, PRDM1, PRDX1, PRKCD, PRMT5, PSMA5, PSMB3, PSMC3, PSME4, PSMG2, PTCD3, PTP4A2, PTPRCAP, PTRH2, PXT1, RAB11A,
RAB13, RAB26, RABL2A, RAD23A, RARS1, RASAL1, RASGRP3, REG3A, RENBP, RHAG, RHBDF2, RIPPLY1, RMRP, RNASE4, RNF224, ROCK2, RPS6KA2, RPS6KA6, RPS6KB2, RREB1, RS1, RSPRY1, RTN3, RYR1, SACM1L,
SAFB, SAFB2, SCML4, SCRT1, SDS, SEC14L1, SEMA4B, SESN3, SFRP4, SGF29, SGSH, SH2D7, SH3BP2, SHFL, SHKBP1, SHLD1, SIMC1, SIRT4, SLC16A3, SLC16A6, SLC22A4, SLC25A31, SLC25A40, SLC26A1, SLC26A11,
SLC30A1, SLC34A3, SLC35D3, SLC35F5, SLC38A2, SLC40A1, SLC43A2, SLC44A1, SLC47A1, SLC5A10, SLC5A3, SLC5A6, SLC7A9, SLCO4A1, SLFN14, SMAP1, SMARCC1, SMARCC2, SMG6, SMIM3, SMU1, SMUG1, SNORA5C, SNORA64, SNORD17,
SNORD67, SNRPC, SNX9, SOCS1, SORD, SPATA21, SPATA45, SPATS2, SPG11, SPTA1, SPTSSA, SRA1, SRR, STAR, STARD10, SUFU, SYNJ2, SYPL2, TAFA2, TANK, TAX1BP1, TBC1D15, TBC1D2B, TBL3, TBXT,
TCP11L1, TEDC2, TENT5C, TEX19, TFE3, TGFA, TGIF1, THRA, TIA1, TIAL1, TINAGL1, TIPARP, TMCC2, TMEM185B, TMEM37, TMEM86B, TNP2, TNPO2, TOMM5, TOPAZ1, TRAM1, TREML4, TRERF1, TRIM41, TRMT61B,
TRNAU1AP, TSEN34, TSPAN5, TSR2, TUBB, TWF2, TWSG1, UBE4A, UFL1, ULK1, UNKL, UPP1, UQCC5, USF3, USP50, VMP1, VPS13B, VPS50, WAPL, WBP4, WDR41, WHAMM, WSB1, YIPF3, YPEL5,
ZBTB37, ZBTB6, ZNF217, ZNF267, ZNF275, ZNF446, ZNF541, ZNF560, ZNF566, ZNF592, ZNF740, ZNHIT6, ZNRF3
